# axon midline crossing variant

Organism: Caenorhabditis elegans
Source: WormBase phenotype annotations

Regulated ventral midline crossing by axons vary either in the frequency of crossing events or the maintenance through development of process positions compared to control.

Genes whose perturbation gives this phenotype (95):
- asd-2 (K Homology domain-containing protein;RNA-binding protein asd-2): (RNAi) WBPaper00028984
- B0041.5 (Solute carrier family 35 member F5): (RNAi) WBPaper00028984
- B0041.8 (Plus3 domain-containing protein): (RNAi) WBPaper00028984
- C03E10.3 (G protein-coupled receptor): (RNAi) WBPaper00028984
- C17F3.1 (Lipoprotein): (RNAi) WBPaper00028984
- C37A5.11 (Very-long-chain 3-oxoacyl-CoA synthase): (RNAi) WBPaper00028984
- C48E7.7 (MS Related Protein): (RNAi) WBPaper00028984
- capg-1 (Condensin complex subunit capg-1): (RNAi) WBPaper00028984
- cdh-4 (Cadherin-4): (RNAi) WBPaper00028984
- ced-1 (Cell death abnormality protein 1): (RNAi) WBPaper00028984
- ceh-13 (Homeobox protein ceh-13): (RNAi) WBPaper00028984
- ceh-99 (Homeobox domain-containing protein): (RNAi) WBPaper00028984
- cfz-2 (Frizzled-2): (allele) WBPaper00026706
- ckr-1 (G-protein coupled receptors family 1 profile domain-containing protein): (RNAi) WBPaper00028984
- cpn-1 (Calponin-homology (CH) domain-containing protein): (RNAi) WBPaper00028984
- cup-2 (Derlin-1): (RNAi) WBPaper00028984
- cwn-1 (Protein Wnt-1): (allele) WBPaper00026706
- D2007.2 (MSP domain-containing protein;Major sperm protein): (RNAi) WBPaper00028984
- delm-2 (DEgenerin Linked to Mechanosensation): (RNAi) WBPaper00028984
- dex-1 (Dendrite extension defective protein 1): (RNAi) WBPaper00028984
- dhs-9 (Dehydrogenase/reductase SDR family member 1): (RNAi) WBPaper00028984
- dig-1 (Mesocentin): (allele) WBPaper00032007; (RNAi) WBPaper00028377
- dsbn-1 (Dysbindin protein homolog): (RNAi) WBPaper00028984
- eak-6 (Tyrosine-protein phosphatase non-receptor type eak-6): (RNAi) WBPaper00028984
- egl-15 (Myoblast growth factor receptor egl-15;receptor protein-tyrosine kinase): (allele) WBPaper00032007
- epg-8 (MRG domain-containing protein): (RNAi) WBPaper00028984
- F26B1.8 (MS Related Protein): (RNAi) WBPaper00028984
- F26E4.5 (Tyrosine-protein kinase): (RNAi) WBPaper00028984
- F34H10.1 (putative ribosomal protein F34H10.1): (RNAi) WBPaper00028984
- F47B3.1 (Protein-tyrosine phosphatase): (RNAi) WBPaper00028984
- F47B3.6 (Protein-tyrosine phosphatase): (RNAi) WBPaper00028984
- F47G4.14 (uncharacterized protein): (RNAi) WBPaper00028984
- fbxb-93 (F-box domain-containing protein): (RNAi) WBPaper00028984
- grl-22 (Ground-like domain-containing protein): (RNAi) WBPaper00028984
- ham-3 (SWI/SNF chromatin-remodeling accessory subunit 1): (RNAi) WBPaper00028984
- hmg-3 (FACT complex subunit ssrp1-B): (RNAi) WBPaper00028984
- hse-5 (D-glucuronyl C5-epimerase): (allele) WBPaper00006471
- hst-2 (Heparan sulfate 2-O-sulfotransferase hst-2): (allele) WBPaper00006471
- hst-6 (Heparan-sulfate 6-O-sulfotransferase): (allele) WBPaper00006471
- ina-1 (Integrin alpha ina-1): (allele) WBPaper00006471
- K06A4.15 (ncRNA): (RNAi) WBPaper00028984
- klu-2 (C2H2-type domain-containing protein): (RNAi) WBPaper00028984
- lbp-5 (Fatty acid-binding protein homolog 5): (RNAi) WBPaper00028984
- lem-3 (Ankyrin repeat and LEM domain-containing protein 1 homolog): (RNAi) WBPaper00028984
- let-355 (RNA helicase): (RNAi) WBPaper00028984
- let-526 (ARID domain-containing protein): (RNAi) WBPaper00028984
- lin-59 (putative histone-lysine N-methyltransferase lin-59): (RNAi) WBPaper00028984
- lpd-3 (Bridge-like lipid transfer protein family member 1 C-terminal domain-containing protein): (RNAi) WBPaper00028984
- mdt-18 (Mediator of RNA polymerase II transcription subunit 18): (RNAi) WBPaper00028984
- mdt-21 (Mediator of RNA polymerase II transcription subunit 21): (RNAi) WBPaper00028984
- nas-5 (Zinc metalloproteinase nas-5): (RNAi) WBPaper00028984
- pde-6 (Phosphodiesterase;putative 3',5'-cyclic phosphodiesterase pde-6): (RNAi) WBPaper00028984
- pqn-20 (Prion-like-(Q/N-rich)-domain-bearing protein): (RNAi) WBPaper00028984
- pry-1 (Axin-like protein pry-1): (RNAi) WBPaper00028984
- pst-1 (Adenosine 3'-phospho 5'-phosphosulfate transporter 1): (allele) WBPaper00035477
- rga-8 (Rho-GAP domain-containing protein): (allele) WBPaper00006471
- rnp-6 (Poly(U)-binding-splicing factor rnp-6): (RNAi) WBPaper00028984
- rpl-17 (Large ribosomal subunit protein uL22): (RNAi) WBPaper00028984
- sdn-1 (Syndecan;putative syndecan): (allele) WBPaper00026825
- set-25 (Histone-lysine N-methyltransferase set-25): (RNAi) WBPaper00028984
- slc-25A42 (Mitochondrial coenzyme A transporter SLC25A42): (RNAi) WBPaper00028984
- smd-1 (S-adenosylmethionine decarboxylase beta chain): (RNAi) WBPaper00028984
- spat-3 (E3 ubiquitin-protein ligase RING2 homolog spat-3): (allele) WBPaper00053651
- spon-1 (Spondin-1): (allele) WBPaper00032007
- strd-1 (STE20-related kinase adapter protein strd-1): (RNAi) WBPaper00028984
- sur-2 (Mediator of RNA polymerase II transcription subunit 23): (RNAi) WBPaper00028984
- syx-16 (t-SNARE coiled-coil homology domain-containing protein): (RNAi) WBPaper00028984
- T04C9.2 (uncharacterized protein): (RNAi) WBPaper00028984
- T08B2.12 (MS Related Protein): (RNAi) WBPaper00028984
- T15D6.9 (Nucleotid_trans domain-containing protein): (RNAi) WBPaper00028984
- T24D1.3 (RING-type domain-containing protein): (RNAi) WBPaper00028984
- T28A8.3 (SPK domain-containing protein): (RNAi) WBPaper00028984
- trpp-8 (Trafficking protein particle complex subunit 8): (RNAi) WBPaper00028984
- unc-101 (AP-1 complex subunit mu-1-I;MHD domain-containing protein): (RNAi) WBPaper00028984
- unc-13 (Phorbol ester/diacylglycerol-binding protein unc-13;Protein kinase C): (RNAi) WBPaper00028984
- unc-40 (Netrin receptor unc-40): (RNAi) WBPaper00028984
- unc-71 (Disintegrin and metalloproteinase domain-containing protein unc-71): (RNAi) WBPaper00028984
- unc-73 (CRAL-TRIO domain-containing protein;DH domain-containing protein;Rho guanine nucleotide exchange factor 26;Triple functional domain protein): (RNAi) WBPaper00028984
- unc-95 (LIM domain-containing protein unc-95): (RNAi) WBPaper00028984
- vab-1 (Ephrin receptor 1): (allele) WBPaper00006471
- vem-1 (Protein vem-1): (RNAi) WBPaper00024484
- W03A5.1 (Protein kinase domain-containing protein): (RNAi) WBPaper00028984
- W03D8.8 (BAAT/acyl-CoA thioester hydrolase protein): (RNAi) WBPaper00028984
- wwp-1 (E3 ubiquitin-protein ligase wwp-1): (RNAi) WBPaper00028984
- Y105E8B.9 (Beta-glucuronidase): (RNAi) WBPaper00028984
- Y106G6A.4 (BAR domain-containing protein): (RNAi) WBPaper00028984
- Y106G6H.8 (Transmembrane protein 256 homolog): (RNAi) WBPaper00028984
- Y18D10A.21 (CP2 domain-containing protein): (RNAi) WBPaper00028984
- Y34D9A.3 (MIF4G domain-containing protein;THO complex subunit 2;TPR_REGION domain-containing protein;uncharacterized protein): (RNAi) WBPaper00028984
- Y37H9A.1 (Copper transport protein 86): (RNAi) WBPaper00028984
- Y55D5A.1 (Mediator complex subunit 8): (RNAi) WBPaper00028984
- Y56A3A.2 (Membrane-bound transcription factor site-2 protease): (RNAi) WBPaper00028984
- ZC581.9 (Protein kinase domain-containing protein): (RNAi) WBPaper00028984
- zfr-1 (DZF domain-containing protein): (RNAi) WBPaper00028984; (RNAi) WBPaper00046088
- zig-4 (Zwei Ig domain protein zig-4): (allele) WBPaper00032007

Identifier: WBPhenotype:0001761
Parent terms: is a axon guidance variant
